# ZNF550 (zinc finger protein 550)

Organism: Homo sapiens
Source: ChEA3 tissue library, pancreas
Content: genes co-expressed with the factor in samples of this tissue

Co-expressed genes (300):
ZNF304, PPAT, CREBZF, ZNF12, NUP58, ALG10B, SEC23A, TNPO1, WDCP, ZNF547, DNAJC27, TRPC1, FAM76B, CCNT1, NUFIP2, ANKMY2, SFXN1, PRPF39, ZNF391, CTDSPL2, ZUP1, PRNP, PAQR3, AIRIM, HSF2,
SMG1P2, RPL7AP2, HNRNPC, NEU3, FASTKD2, FBXO45, FXR1, CSNK1A1, EFCAB7, TMEM161B, ZKSCAN4, HOMER1, ZNF530, ZNF17, ZSCAN12, TCEA1, MTX3, PRDX3P1, ZNF625-ZNF20, MTHFD2, TIGD7, ADAM17, ZNF263, HLTF, TMEM135,
ITCH, NAA25, RLIM, RRN3, ACAD11, GTF3C3, RBM39, GPHRB, SLC38A2, LTN1, DNAJB11, BZW1, CTD-2583A14.10, ZNF354A, NUDT21, RIMKLB, PRMT9, INTS2, ABCB7, AASDHPPT, SPIN3, OTUD3, CDK1, TGDS, RARS1,
MORF4L2, CH17-296N19.1, ZNF8-ERVK3-1, ZMYM1, E2F6, OAT, PDIA6, ZFP30, ZNF565, CUL5, RP11-1415C14.4, UTP6, AZIN1, HSPA9, MLF1, UBA2, DONSON, CEP57, SLC9A7, XPOT, EIF5, NUDT11, SIX4, TRMT11, SLC25A36,
G3BP1, RP3-382I10.7, DIS3, TBC1D12, DCUN1D5, ZNF30, XPO1, SNAPC1, TCFL5, TNNT1, TAS2R64P, MATCAP2, CDK7, PIKFYVE, RRAS2, C6orf62, SF3B1, TRIM37, ZNF879, ARSK, CEP85, DSN1, BOD1, IPPK, TFAM,
POT1, SLC4A7, UBA6, THAP9, PALB2, MGAT2, RP11-478C6.2, USP1, ZNF416, KPNA4, MGAT5B, CD109, RP11-474D14.2, RSPRY1, TNFSF9, SPAG9, WDFY1, KLHL15, G2E3, C1orf74, TMEM39A, ZNF449, RPRD1B, CPOX, HSPA4,
SLC71A1, GZF1, CD83, ACSL3, MAP3K7, ETF1, TRA2B, FAN1, ZNF419, ANKRD49, FOXK2, ZNF543, JAKMIP3, DDX50, TXNRD3, DHX35, SLC16A14, LIN7C, DNAJA2, SLC25A18, POLR2D, HMGCR, RBM27, NCBP2, VCPKMT,
RYK, CCT8, GFM2, VMA21, MTMR4, BZW2, ATG16L1, EOLA2, MSH6, BORA, ERI2, ZNF670, RP3-468K18.6, RTTN, ZNF155, MIB1, PPP4R2, ALS2, RP11-578F21.1, FAM169A, GEMIN8P4, NAA30, DESI2, MZT1, CDCA4,
RPS6KB1, DDX20, TRIT1, NEDD1, FKBP14, GMPS, KPNA2, ADCY10, TOPBP1, OSTCP1, MREG, GID8, FAM199X, CNEP1R1, SENP5, SCML2, KDM1A, ZNF823, IFRD1, KLHL12, PRKCI, RUMY4, NUP54, FIGNL1, RUMY2,
EIF2S1, ADNP2, GUCA1B, IARS1, PANK3, CAND1, SUSD5, MYOT, ZNF658, KLRA1P, BTN2A3P, DPM1, ZNF134, SP3, ATL2, POLR2M, ZNF75D, NPM1, STARD3NL, UTP15, HMSD, USP37, SIKE1, MRPS31P5, ZSCAN32,
STARD4, MRPS10, DNAH14, GOLT1B, SMIM17, HTR7, TMEM41B, C16orf46, WDR75, SRP54, RGS9BP, CENPL, ZNF451, SELENOV, PTCD3, PSMD10, SLC7A5P1, ARK2N, RP11-536L3.4, L3HYPDH, TOB2P1, LARP4, RP1-27O5.3, C4orf46, CHORDC1,
RHOT1, MSTO2P, WDHD1, TBCE, CELF1, HSPA14, MAPK6, RP11-165N19.2, NKAPD1, CDC6, ZBTB11, MAD2L1, E2F7, GPR180, ZNF658B, RUMY1, C7orf57, RBM12B, SBDSP1, RNMT, SUN1, LYPLA1, DNAJB14, FAF2, VBP1
